Organism: Bos taurus
Source: Gene Ontology annotations
Aspect: molecular function
Evidence codes: IBA biological aspect of ancestor; IEA electronic annotation

Genes annotated directly (1):
- SASH1 (SAM and SH3 domain containing 1): enables, IBA

Genes annotated directly: enables, IEA (5):
- DAZAP2 (DAZ associated protein 2)
- ROR2
- MAP4K2
- PPEF2 (protein phosphatase with EF-hand domain 2)
- MAP3K11

GO term: mitogen-activated protein kinase kinase kinase binding
Binding to a mitogen-activated protein kinase kinase kinase, a protein that can phosphorylate a MAP kinase kinase.
Identifier: GO:0031435
Synonyms: MAPKKK binding
Parent terms: is a protein kinase binding
